Organism: Caenorhabditis elegans
Source: WormEnrichr library Phenotypes WormBase 2018
Set type: genes associated with a phenotype

Genes (15):
goa-1, gsk-3, dnc-2, mom-5, gpr-2, Y53F4B.40, par-2, mom-2, dnc-1, gpa-16, dsh-2, src-1, gpr-1, lin-5, mig-5

Gene set: spindle rotation defective early emb WBPhenotype:0001107
